Organism: Rattus norvegicus
Source: Gene Ontology annotations
Aspect: cellular component
Evidence codes: IDA direct assay

Genes annotated directly (2):
- Plcb2 (phospholipase C, beta 2): part of, IDA PMID:9931017
- Gng5 (G protein subunit gamma 5): part of, IDA PMID:21812758

GO term: G-protein beta/gamma-subunit complex
The heterodimer formed by the beta and gamma subunits of a heterotrimeric G protein, which dissociates from the alpha subunit upon guanine nuclotide exchange.
Identifier: GO:0031680
Synonyms: G-beta/G-gamma complex
Parent terms: is a protein-containing complex; part of cytoplasm
